# somatodendritic compartment

Organism: Xenopus tropicalis
Source: Gene Ontology annotations
Aspect: cellular component
Evidence codes: IEA electronic annotation

The region of a neuron that includes the cell body (cell soma) and dendrite(s), but excludes the axon.

Genes annotated directly (1):
- itgb1 (integrin subunit beta 1): located in, IEA

Further genes annotated to more specific terms (292):
abhd17a, abhd17b, abhd17c, abitram, abr, adcy8, adcyap1, adgrb1, adora1, adora3, adora3.2, alcam, als2, amigo1, apba1, apba2, apba3, arhgap44, asic1, atoh1, atoh7, atp13a2, atp6ap2, bace1, bcr,
brinp1, brinp2, brinp3, cacna1c, cadm2, calb1, calb2, casc3, cdk5r1, chrm1, chrm2, chrm3, chrm4, chrm5, clcn2, clstn1, clstn2, cnih3, cobl, comt, comt.2, cpeb3, cplx1, cplx2, crh,
crh.2, cript, crmp1, cttn, cttnbp2, cyp46a1, cyp46a1.2, cyp46a1.3, cyp46a1.4, cyp46a1.6, dagla, dbn1, dbnl, dhx36, dner, elavl4, elovl5, epha2, epha3, epha4, epha5, epha6, epha7, epha8, ephb1,
ephb2, ephb3, ephb4, ermn, farp1, fbxl7, fbxw8, fchsd1, fmr1, frmpd4, gabbr1, gabra1, gabra2, gabra3, gabra5, gabra6, gabrg2, gabrg3, gigyf2, glra1, glrb, gopc, gper1, gphn, gpm6a,
gria1, gria2, gria3, gria4, grid1, grid2, grik5l, grm1, grm2, grm5, hap1, hcn1, hcn2, hcn4, homer1, homer2, homer3, hrh1, hrh2, hrh4.d1, hrh4.e1, hrh4.f1, hrh4.f2, hrh4.f5, hrh4.f6,
hrh4.f7, hrh4.g1, hrh4.g3, hsp90aa1, htr1e, htr1f, htr2a, htr2b, htr2c, htr6, htt, il1rapl1, kcna1, kcna2, kcna4, kcnb1, kcnb2, kcnc1, kcnc2, kcnc4, kcnd1, kcnd2, kcnd3, kcnk1, kcnk6,
kcnk7, kcnn1, kcnn2, kcnn3, kcnn4, kif21a, kif21b, klhl14, klhl24, kndc1, lamp5, LOC100135405, LOC100144954, LOC100488704, LOC100489755, LOC100494476, LOC100494929, LOC100496115, LOC100497714, LOC100497949, LOC101734770, LOC105946696, LOC108645831, LOC108645842, LOC116408571,
LOC116408943, LOC116408944, LOC116411746, LOC116411747, LOC116411748, LOC116411749, lrfn3, lrp2, lzts1, lzts3, magi2, map1a, map1b, map1s, map2, mapk8ip3, mark1, mark2, mark3, mark4, mast1, mdga1, mdga2, mpdz, myo1d,
n4bp3, napepld, ncam1, ncam2, neurl1, ngdn, nos1, npff, nr1d1, nrsn1, nsg1, ntrk2, ophn1, oprm1, palm, palmd, pcdh8, pcdh8.2, pcdh8l, pde1a, pde1b, pde1c, pdlim4, pdyn, penk,
phaf1, pi4k2a, pnoc, ppp1r9a, ppp1r9al, ppp1r9b, prkcg, prss12, pten, ptprd, rgs8, rhoa, ric3, rph3a, rtn4r, rtn4rl1, rtn4rl2, rufy3, samd4a, samd4b, sarm1, scgn, scn1b, sell, sez6,
sez6l, sez6l2, sgce, shank1, shank2, shank3, shisa6, shisa7, shisa8, shisa9, shtn1, slc12a2, slc5a7, slc6a2, smn1, smo, snca, sncb, sncg, snx14, sorbs2, sorcs2, spg11, srd5a1, srd5a2,
stau1, strn, strn3, syndig1, tanc2, tenm2, th2, thy1, tmem266, trak1, trak2, trim9, trpv1, ubxn2a, uri1, XB1010847 [provisional], zng1a

Identifier: GO:0036477
Parent terms: is a cellular anatomical structure
Child terms with annotated genes: neuronal cell body (104); dendritic tree (231)
